visceral peritoneum
Danio rerio, ZFIN single-gene phenotypes, by affected structure or process

The part of peritoneum that is a serous membrane covers the external surfaces of most abdominal organs.

Identifier: ZFA:0005132
Parent terms: is a serous membrane; part of peritoneum
Aspect: zebrafish anatomy

Genes whose perturbation gives this phenotype (1):
- wif1 (wnt inhibitory factor 1): (disorganized) WT + MO2-wif1 ZDB-PUB-111027-35
